Set: pentose and glucuronate interconversions
Species: Homo sapiens
Database: Harmonizome dataset KEGG Pathways
Link: http://www.genome.jp/kegg/pathway/hsa/hsa00040.html
Set type: pathway
Association: protein-pathway associations from curated pathways
Measurement: association by literature curation

Genes (25):
- AKR1B1 (aldo-keto reductase family 1 member B)
- DCXR (dicarbonyl and L-xylulose reductase)
- GUSB (glucuronidase beta)
- RPE (ribulose-5-phosphate-3-epimerase)
- UGDH (UDP-glucose 6-dehydrogenase)
- UGP2 (UDP-glucose pyrophosphorylase 2)
- UGT1A1 (UDP glucuronosyltransferase family 1 member A1)
- UGT1A10 (UDP glucuronosyltransferase family 1 member A10)
- UGT1A3 (UDP glucuronosyltransferase family 1 member A3)
- UGT1A4 (UDP glucuronosyltransferase family 1 member A4)
- UGT1A5 (UDP glucuronosyltransferase family 1 member A5)
- UGT1A6 (UDP glucuronosyltransferase family 1 member A6)
- UGT1A7 (UDP glucuronosyltransferase family 1 member A7)
- UGT1A8 (UDP glucuronosyltransferase family 1 member A8)
- UGT1A9 (UDP glucuronosyltransferase family 1 member A9)
- UGT2A1 (UDP glucuronosyltransferase family 2 member A1 complex locus)
- UGT2A3 (UDP glucuronosyltransferase family 2 member A3)
- UGT2B10 (UDP glucuronosyltransferase family 2 member B10)
- UGT2B11 (UDP glucuronosyltransferase family 2 member B11)
- UGT2B15 (UDP glucuronosyltransferase family 2 member B15)
- UGT2B17 (UDP glucuronosyltransferase family 2 member B17)
- UGT2B28 (UDP glucuronosyltransferase family 2 member B28)
- UGT2B4 (UDP glucuronosyltransferase family 2 member B4)
- UGT2B7 (UDP glucuronosyltransferase family 2 member B7)
- XYLB (xylulokinase)
